Phenotype: Somatic sensory dysfunction
Species: Homo sapiens
Database: Human Phenotype Ontology gene annotations
Description: An abnormality of the primary sensation that is mediated by peripheral nerves (pain, temperature, touch, vibration, joint position). The word hypoesthesia (or hypesthesia) refers to a reduction in cutaneous sensation to a specific type of testing.
Identifier: HP:0003474
Synonyms: Sensory impairment
Parent terms: is a Abnormal nervous system physiology
Child terms with annotated genes: Distal sensory impairment (141); Impaired proprioception (160); Dissociated sensory loss (4); Abnormal exteroceptive sensation (272)
Further genes annotated only to more specific terms: 391

Genes with this phenotype in their diseases (57):
- MSTO1 (misato mitochondrial distribution and morphology regulator 1): Mitochondrial myopathy-cerebellar ataxia-pigmentary retinopathy syndrome (ORPHA:502423, frequent)
- LYST (lysosomal trafficking regulator): Chédiak-Higashi syndrome (ORPHA:167, occasional)
- PIK3R5 (phosphoinositide-3-kinase regulatory subunit 5): Spinocerebellar ataxia with axonal neuropathy type 2 (ORPHA:64753, frequent)
- NOTCH2NLC (notch 2 N-terminal like C): neuronal intranuclear inclusion disease (OMIM:603472)
- SCYL1 (SCY1 like pseudokinase 1): Acute infantile liver failure-cerebellar ataxia-peripheral sensory motor neuropathy syndrome (ORPHA:466794, frequent)
- DYSF (dysferlin): Distal myopathy with anterior tibial onset (ORPHA:178400)
- CBLIF (cobalamin binding intrinsic factor): hereditary intrinsic factor deficiency (OMIM:261000)
- PPOX (protoporphyrinogen oxidase): Variegate porphyria (ORPHA:79473, occasional)
- HARS1 (histidyl-tRNA synthetase 1): Autosomal dominant Charcot-Marie-Tooth disease type 2W (ORPHA:488333, very frequent)
- HMBS (hydroxymethylbilane synthase): Acute intermittent porphyria (ORPHA:79276, occasional)
- VPS41 (VPS41 subunit of HOPS complex): Autosomal recessive cerebellar ataxia-movement disorder syndrome (ORPHA:95434, very frequent)
- PGM3 (phosphoglucomutase 3): immunodeficiency 23 (OMIM:615816)
- CUBN (cubilin): Imerslund-Grasbeck syndrome type 1 (OMIM:261100)
- VPS13D (vacuolar protein sorting 13 homolog D): Autosomal recessive cerebellar ataxia-movement disorder syndrome (ORPHA:95434, very frequent)
- OPA3 (outer mitochondrial membrane lipid metabolism regulator OPA3): Autosomal dominant optic atrophy and cataract (ORPHA:67036, frequent)
- CYP27A1 (cytochrome P450 family 27 subfamily A member 1): Cerebrotendinous xanthomatosis (ORPHA:909, very rare)
- DAB1 (DAB adaptor protein 1): Spinocerebellar ataxia type 37 (ORPHA:363710, frequent)
- ADSS1 (adenylosuccinate synthase 1): Adenylosuccinate synthetase-like 1-related distal myopathy (ORPHA:482601)
- NEFL (neurofilament light chain): Autosomal dominant Charcot-Marie-Tooth disease type 2E (ORPHA:99939, frequent); Charcot-Marie-Tooth disease type 1F (ORPHA:101085, very frequent)
- EEF2 (eukaryotic translation elongation factor 2): Spinocerebellar ataxia type 26 (ORPHA:101112)
- NEFH (neurofilament heavy chain): Charcot-Marie-Tooth disease axonal type 2CC (OMIM:616924)
- CSF1R (colony stimulating factor 1 receptor): leukoencephalopathy, diffuse hereditary, with spheroids 1 (OMIM:221820, 1/3)
- ALMS1 (ALMS1 centrosome and basal body associated protein): Alström syndrome (ORPHA:64, frequent)
- PNKP (polynucleotide kinase 3'-phosphatase): Ataxia-oculomotor apraxia type 4 (ORPHA:459033, occasional)
- GMPPA (GDP-mannose pyrophosphorylase A): alacrima, achalasia, and impaired intellectual development syndrome (OMIM:615510, 2/12)
- GALC (galactosylceramidase): Adult Krabbe disease (ORPHA:206448, occasional)
- FLNC (filamin C): FLNC-related handgrip and calf weakness-distal myopathy (ORPHA:63273)
- DHTKD1 (dehydrogenase E1 and transketolase domain containing 1): Charcot-Marie-Tooth disease axonal type 2Q (OMIM:615025, 8/8)
- RASA1 (RAS p21 protein activator 1): Parkes Weber syndrome (ORPHA:90307, occasional)
- APP (amyloid beta precursor protein): ABetaL34V amyloidosis (ORPHA:324703, very frequent)
- SETX (senataxin): Spinocerebellar ataxia with axonal neuropathy type 2 (ORPHA:64753, frequent); Amyotrophic lateral sclerosis type 4 (ORPHA:357043, occasional)
- RAB7A (RAB7A, member RAS oncogene family): Charcot-Marie-Tooth disease type 2B (OMIM:600882)
- MORC2 (MORC family CW-type zinc finger 2): Autosomal dominant Charcot-Marie-Tooth disease type 2Z (ORPHA:466768, frequent)
- EXT2 (exostosin glycosyltransferase 2): Multiple osteochondromas (ORPHA:321, occasional)
- PRKCG (protein kinase C gamma): Spinocerebellar ataxia type 14 (ORPHA:98763, occasional)
- DYNC1H1 (dynein cytoplasmic 1 heavy chain 1): autosomal dominant childhood-onset proximal spinal muscular atrophy without contractures (OMIM:158600)
- FLI1 (Fli-1 proto-oncogene, ETS transcription factor): Peripheral primitive neuroectodermal tumor (ORPHA:370348, occasional)
- EXT1 (exostosin glycosyltransferase 1): Multiple osteochondromas (ORPHA:321, occasional)
- PMP22 (peripheral myelin protein 22): Roussy-Lévy syndrome (ORPHA:3115, frequent)
- MPZ (myelin protein zero): Roussy-Lévy syndrome (ORPHA:3115, frequent); Charcot-Marie-Tooth disease type 1B (ORPHA:101082, occasional)
- KIF1A (kinesin family member 1A): Autosomal spastic paraplegia type 30 (ORPHA:101010, frequent)
- NDRG1 (N-myc downstream regulated 1): Charcot-Marie-Tooth disease type 4D (ORPHA:99950, occasional)
- DKK1 (dickkopf Wnt signaling pathway inhibitor 1): Arnold-Chiari malformation type I (ORPHA:268882, frequent)
- TFG (trafficking from ER to golgi regulator): Hereditary motor and sensory neuropathy, Okinawa type (ORPHA:90117, very frequent)
- ATXN7 (ataxin 7): Spinocerebellar ataxia type 7 (ORPHA:94147, frequent)
- ELOVL5 (ELOVL fatty acid elongase 5): Spinocerebellar ataxia type 38 (ORPHA:423296, frequent)
- MAPT (microtubule associated protein tau): Progressive supranuclear palsy-corticobasal syndrome (ORPHA:240103, frequent)
- MFN2 (mitofusin 2): Autosomal dominant Charcot-Marie-Tooth disease type 2A2 (ORPHA:99947, very frequent)
- NTRK1 (neurotrophic receptor tyrosine kinase 1): Hereditary sensory and autonomic neuropathy type 4 (ORPHA:642, occasional)
- NF2 (NF2, moesin-ezrin-radixin like (MERLIN) tumor suppressor): Full NF2-related schwannomatosis (ORPHA:637, occasional)
- HTRA1 (HtrA serine peptidase 1): Cerebral autosomal recessive arteriopathy-subcortical infarcts-leukoencephalopathy (ORPHA:199354, occasional)
- PLEKHG5 (pleckstrin homology and RhoGEF domain containing G5): Charcot-Marie-Tooth disease recessive intermediate C (OMIM:615376, 1/1)
- SPG7 (SPG7 matrix AAA peptidase subunit, paraplegin): Spastic paraplegia type 7 (ORPHA:99013, frequent); Primary lateral sclerosis (ORPHA:35689)
- GJC2 (gap junction protein gamma 2): Autosomal recessive spastic paraplegia type 44 (ORPHA:320401, frequent)
- IFRD1 (interferon related developmental regulator 1): Spinocerebellar ataxia type 18 (ORPHA:98771, very frequent)
- PEX7 (peroxisomal biogenesis factor 7): adult Refsum disease (OMIM:266500)
- PHYH (phytanoyl-CoA 2-hydroxylase): adult Refsum disease (OMIM:266500)

Genes in whose patients this phenotype was looked for and not seen (11):
- AFG3L2 (AFG3 like matrix AAA peptidase subunit 2): spinocerebellar ataxia type 28 (OMIM:610246, 0/6)
- ATP2A1 (ATPase sarcoplasmic/endoplasmic reticulum Ca2+ transporting 1): Brody myopathy (OMIM:601003, 0/5)
- FIG4 : amyotrophic lateral sclerosis type 11 (OMIM:612577, 0/9)
- KIF1A : hereditary spastic paraplegia 30B (OMIM:620607, 0/3)
- MARS1 : spastic paraplegia 70, autosomal recessive (OMIM:620323, 0/3)
- MDGA2 (MAM domain containing glycosylphosphatidylinositol anchor 2): developmental and epileptic encephalopathy 122 (OMIM:621608, 0/7)
- PRDX3 (peroxiredoxin 3): spinocerebellar ataxia, autosomal recessive 32 (OMIM:619862, 0/5)
- RAB3A : Spinocerebellar ataxia 52 (OMIM:621535, 0/13)
- TFG : hereditary spastic paraplegia 57 (OMIM:615658, 0/2)
- THAP11 (THAP domain containing 11): Spinocerebellar Ataxia 51 (OMIM:620947, 0/5)
- TUBA4A : congenital myopathy 26 (OMIM:621225, 0/2)
